Organism: Drosophila melanogaster
Source: Alliance of Genome Resources curated wild-type expression

Genes expressed here (3):
- Obp19a (Odorant-binding protein 19a): (adult stage, RNA in situ) PMID:27845621
- Obp28a (Odorant-binding protein 28a): (adult stage, RNA in situ) PMID:27845621
- Or49b (Odorant receptor 49b): (adult stage, in situ reporter) PMID:27845621

Structure: antennal basiconic sensillum ab6
Small antennal basiconic sensillum innervated by the dendrites of two olfactory receptor neurons, expressing Or13a and Or46aB (Couto et al., 2005; Grabe et al., 2016; Benton et al., 2025). There are more of these sensilla in females than males (Grabe et al, 2016).
Identifier: FBbt:00067060
Synonyms: antennal intermediate sensillum ai1
Parent terms: is a small basiconic sensillum of antennal segment 3
